# Human adenovirus 28 E3 gp19K-like protein (gene: E3)

Organism: Homo sapiens
Source: Enrichr library Virus-Host PPI P-HIPSTer 2020
Set type: human proteins that interact, or are predicted to interact, with a virus or viral protein
Resource: http://phipster.org/

Genes (56):
STAT3, FASLG, HLA-C, HLA-G, VCAM1, STAT1, RB1, EZR, PDE4D, VARS1, HLA-E, LILRB2, RBL1, HLA-F, SFN, GRB2, DAAM1, YWHAH, YWHAZ, MICA, EVL, HLA-B, YWHAB, PSMD4, HLA-DQA2,
ENAH, HLA-DRB1, HLA-DMA, DIAPH1, BRCA1, ULBP2, YWHAE, RAET1G, B2M, HLA-DRA, RBL2, HLA-H, HLA-DQA1, KIR3DS1, CTNNB1, YWHAQ, SMAD3, SRC, CD8A, HLA-A, LILRB1, ITGA4, HLA-DRB3, PFAS, HLA-DPA1,
SRPK2, YWHAG, FN1, BAG3, WASF1, RAET1L
